Organism: Xenopus laevis
Source: Alliance of Genome Resources disease annotations
Evidence codes: IEA electronic annotation

Associated genes (2):
- ndp.S (norrin cystine knot growth factor NDP S homeolog): implicated via orthology, IEA based on NDP (Hsa)
- ndp.L (norrin cystine knot growth factor NDP L homeolog): implicated via orthology, IEA based on NDP (Hsa)

Disease: X-linked exudative vitreoretinopathy 2
An exudative vitreoretinopathy that has material basis in mutation in NDP on chromosome Xp11.3.
Identifier: DOID:0111413
Synonyms: EVR2; EVRX; familial exudative vitreoretinopathy, 2; familial exudative vitreoretinopathy, X-linked recessive; FEVRX; FEVR, X-Linked
Parent terms: is a exudative vitreoretinopathy; is a X-linked monogenic disease
